Organism: Homo sapiens
Source: MSigDB 2026.2.Hs, Human Phenotype Ontology

Members (530):
ABCA3, ABCC6, ABCC9, ABCG5, ABCG8, ACADM, ACADS, ACADVL, ACTA1, ACTA2, ACTC1, ACTN2, ACVRL1, ADAMTS13, ADCY6, ADNP, AGR2, AIFM1, AK2, ALAS2, ALG12, ALG8, ALK, ALMS1, ANG,
ANKRD1, ANXA11, APOA1, APOB, ARX, ASAH1, ATP11A, ATP1A2, ATP1A3, ATP5F1A, ATP5F1D, ATP5F1E, ATP5MK, ATP5PO, ATP6V1B2, ATPAF2, ATRX, ATXN2, B2M, B3GALT6, BAG3, BAG5, BANF1, BAP1, BCOR,
BMPER, BMPR2, BOLA3, BRCA2, BTD, BTNL2, CACNA1A, CAP2, CAPNS1, CASR, CAV1, CCN2, CCNF, CCR6, CDC45, CDC6, CDT1, CFAP410, CFTR, CHAT, CHCHD10, CHMP2B, CHRNE, CITED2, CLCNKB,
CLPB, CNTNAP1, COA8, COL13A1, COL1A2, COL25A1, COL2A1, COL4A5, COL4A6, COLQ, COPA, COQ7, COX10, COX15, COX6B1, COX7B, CREBBP, CRLF1, CRYAB, CSF2RA, CSF2RB, CSPP1, CSRP3, CTR9, CYB5A,
CYB5R3, DAO, DBH, DCTN1, DES, DHX16, DIS3L2, DMD, DMPK, DMRT2, DNA2, DNAAF3, DNAJB4, DNAJB6, DNAJC21, DNASE1L3, DNM1L, DOLK, DONSON, DPM1, DPM2, DPP9, DSC2, DSG2, DSP,
DST, DYNC2LI1, EDA, EDN1, EFEMP2, EFTUD2, EIF2AK4, ELN, EMD, EMILIN1, ENG, ENPP1, EOMES, EP300, EPHB4, EPOR, ERBB4, ERF, ERGIC1, ETFA, ETFB, ETFDH, FAM13A, FAM20C, FASTKD2,
FBN1, FBP1, FDX2, FGF4, FGFR1, FGFR2, FGFR3, FHL2, FIG4, FIP1L1, FKTN, FLNA, FLNC, FOXE3, FOXF1, FOXP3, FUS, FZR1, GAA, GALC, GATA4, GATA5, GATA6, GATAD1, GBA1,
GET3, GJA5, GLA, GLE1, GLT8D1, GMNN, GNAI3, GNAS, GOSR2, GPC3, GTPBP3, GYG1, GYS1, H19, HACE1, HAND2, HBB, HCCS, HEY2, HLA-B, HLA-DPB1, HLA-DRB1, HLCS, HMGCR, HNRNPA1,
IDH1, IFIH1, IFNG, IFT52, IFT81, IKZF1, IL12B, IL1RN, IL6ST, IPO8, IRAK1, IRF2BP2, IRF5, ISCU, ITGA3, JAK2, JKAMP, JPH2, KAT6A, KATNB1, KCNA1, KCNA5, KCNE1, KCNE2, KCNJ2,
KCNJ3, KCNJ5, KCNJ6, KCNQ1, KDM6B, KIF20A, KIT, KLHL24, KLHL40, KLHL41, KLHL7, KRT16, KRT17, KRT6A, KRT6B, LAMA3, LAMA4, LAMB2, LAMB3, LAMC2, LAMP2, LDB3, LDLR, LDLRAP1, LGI4,
LIFR, LIN28B, LMNA, LMO1, LMOD2, LMOD3, LONP1, LOX, LRP12, LRP5, LSM7, LTBP3, LYRM4, MAPT, MARS1, MAT2A, MATR3, MEGF10, MFAP5, MGAT2, MGME1, MLX, MMAA, MMAB, MMACHC,
MMUT, MOGS, MPC1, MPV17, MRPL3, MT-ATP6, MT-ATP8, MT-ND1, MT-ND2, MT-ND3, MT-ND4, MT-ND5, MT-ND6, MT-TE, MT-TK, MT-TL1, MT-TL2, MT-TN, MT-TS1, MT-TV, MT-TW, MTM1, MTR, MUC5B, MYBPC3,
MYCN, MYH11, MYH6, MYH7, MYL2, MYL3, MYL4, MYLK, MYOZ2, MYPN, MYT1L, MYZAP, NABP1, NAGS, NDE1, NDUFA8, NDUFB11, NEB, NEFH, NEK1, NEMF, NEXN, NGLY1, NKX2-1, NKX2-5,
NKX2-6, NOD2, NPM1, NPPA, NRAP, NUMA1, NUP155, NUP214, OPA1, OPTN, ORC1, ORC4, ORC6, OTULIN, OTX2, PARN, PCSK9, PFN1, PGM1, PHOX2B, PIEZO2, PIGA, PIGT, PITX2, PKP2,
PLCB4, PLEC, PLN, PML, PMM2, PNKD, PNPLA2, POLG, POLG2, POMT1, POT1, POU6F2, PPCS, PPFIA3, PPP1R21, PRDM16, PRKAG2, PRKAR1A, PRKCSH, PRKG1, PRPH, PRRT2, PRRX1, PSAP, PSEN1,
PSEN2, PSKH1, PUF60, PURA, PYGM, RAF1, RAP1GDS1, RARA, RBM20, REEP1, RELN, REST, RFC4, RHOBTB2, RNF13, RNU4ATAC, RNU5B-1, RPL3L, RPS26, RPS28, RRM2B, RTEL1, RUNX2, SAT1, SBDS,
SCN1B, SCN2A, SCN2B, SCN3B, SCN4A, SCN4B, SCN5A, SCNN1A, SCNN1B, SCNN1G, SCO1, SCO2, SCYL2, SDCCAG8, SDHA, SEC63, SERPINA1, SERPING1, SERPINH1, SETBP1, SFTPA1, SFTPA2, SFTPB, SFTPC, SGCD,
SH2B3, SIK1, SLC12A3, SLC1A3, SLC22A5, SLC25A1, SLC25A3, SLC25A4, SLC2A1, SLC2A10, SLC31A1, SLC34A2, SLC35A1, SLC52A3, SMAD2, SMAD3, SMAD4, SMARCAL1, SMC5, SMPD1, SNRPN, SOD1, SOX17, SOX9, SPINK5,
SPOUT1, SPP1, SQSTM1, SRP54, SSR4, STAT3, STAT4, STAT5B, STN1, STT3B, STX16, SUCLG1, SURF1, TACO1, TAF15, TAF1A, TAFAZZIN, TARDBP, TBC1D24, TBK1, TBL1XR1, TBX20, TBX4, TCAP, TERC,
TERT, TET2, TFAM, TFG, TGFB2, TGFB3, TGFBR1, TGFBR2, THSD4, TINF2, TLL1, TMEM126B, TMPO, TNNC1, TNNI3, TNNT2, TP73, TPI1, TPM1, TRAK1, TREM2, TRIM28, TRIM63, TRIP11, TRIP13,
TRMT5, TRMU, TRPM4, TRPV6, TSC1, TSC2, TSFM, TTN, TUBB4A, TWNK, TXNRD2, UBA1, UBE3B, UBQLN2, UNC13A, USP9X, VAPB, VCL, VCP, VEZF1, VPS33A, WAS, WDR45B, WT1, XPNPEP2,
YARS2, ZBTB16, ZFPM2, ZIC3, ZMPSTE24

Gene set: HP_DYSPNEA
Dyspnea. Difficult or labored breathing. Dyspnea is a subjective feeling only the patient can rate, e.g., on a Borg scale. [https://orcid.org/0000-0002-0736-9199, PMID:16914301]
Exact source: HP:0002094
